# regulatory ncRNA-mediated post-transcriptional gene silencing

Organism: Dictyostelium discoideum
Source: Gene Ontology annotations
Aspect: biological process
Evidence codes: IMP mutant phenotype; ISS sequence or structural similarity

A posttranscriptional gene silencing pathway in which regulatory RNAs elicit silencing of specific target genes, either by mRNA destabilization or inhibition of translation.

Genes annotated directly (3):
- agnA (argonaut-like protein): involved in, ISS
- rrpA (RNA-directed RNA polymerase): involved in, IMP PMID:11854403
- sid1 (systemic RNA interference defective protein 1): involved in, ISS

Genes annotated directly: acts upstream of or within, ISS (4):
agnD agnC agnE agnB

Further genes annotated to more specific terms (2):
- drnB (dicer-like protein)
- rrpC (RNA-directed RNA polymerase)

Identifier: GO:0035194
Synonyms: ncRNA-mediated post-transcriptional gene silencing; posttranscriptional gene silencing by RNA; RNA-dependent post-transcriptional gene silencing; RNA-mediated post-transcriptional gene silencing; RNA-mediated posttranscriptional gene silencing
Parent terms: is a post-transcriptional gene silencing; is a regulatory ncRNA-mediated gene silencing
Child terms with annotated genes: transitive RNA interference (3); piRNA-mediated gene silencing by mRNA destabilization (1)
